# 16S rRNA (adenine(1518)-N(6)/adenine(1519)-N(6))-dimethyltransferase activity

Organism: Escherichia coli K-12
Source: Gene Ontology annotations
Aspect: molecular function
Evidence codes: IDA direct assay; IEA electronic annotation

Catalysis of the reaction: 4 S-adenosyl-L-methionine + adenine(1518)/adenine(1519) in 16S rRNA = 4 S-adenosyl-L-homocysteine + N(6)-dimethyladenine(1518)/N(6)-dimethyladenine(1519) in 16S rRNA.

Genes annotated directly (1):
- rsmA (16S rRNA (A(1518)/A(1519))-N(6)-dimethyltransferase): enables, IDA PMID:383712; IEA

Identifier: GO:0052908
Parent terms: is a rRNA (adenine-N6,N6-)-dimethyltransferase activity
